cysteine-type endopeptidase activity involved in apoptotic signaling pathway (GO:0097199)
Rattus norvegicus, miEAA, GO Annotations indirect mature

microRNAs (1):
- rno-miR-133a-3p
